PC(18:4(6Z,9Z,12Z,15Z)/14:0)
Homo sapiens, Harmonizome dataset HMDB Metabolites of Enzymes

Link: http://www.hmdb.ca/metabolites/HMDB08229
Set type: metabolite
Association: protein-metabolite associations by manual literature curation
Measurement: association by literature curation

Genes (77):
PLA2G4F, PEBP4, PTDSS1, ABCB4, ATP10A, PLSCR5, PLA2G4E, PLSCR2, PLA2G10, PLSCR3, PLD6, PLTP, PITPNM3, BDH1, PLD3, PLA2G6, ARFGAP1, LRAT, PITPNA, SGMS2, PITPNM1, ATP8B4, PLB1, LYPLA1, SGMS1,
ATP9A, CHKA, PLA2G5, PLSCR1, ATP11B, PLA2G4A, PLD1, PLA2G2C, PLA2G4D, MOGAT2, PLA2G4B, PLA2G1B, LCAT, PCYT1A, PLD4, PLSCR4, PLCD3, ATP8B1, LPCAT1, PCTP, PLA2G3, PLA2G4C, LYPLA2, LPCAT3, ATP8B3,
PITPNB, PLD2, PLA2G12B, ATP11C, PITPNM2, ATP8A1, PLA2G2F, PLA2G12A, PLA2G2E, PNPLA6, CLC, PLA2G2A, PEMT, CEPT1, ATP10B, PLA2G2D, LPCAT2, PLA2G15, ATP11A, APOA5, PCYT1B, ATP10D, SCGB1A1, CHPT1, ATP8A2,
PEBP1, ATP8B2
